Organism: Homo sapiens
Source: Probes & Drugs

Targets (6):
- ADORA1 (adenosine A1 receptor): biochemical pActivity 7.11; cellular pActivity 7.07
- ADORA2A (adenosine A2a receptor): biochemical pActivity 9.4; cellular pActivity 9.36
- GPR183 (G protein-coupled receptor 183): cellular pActivity 5.36
- GPR35 (G protein-coupled receptor 35): cellular pActivity 5.44
- SIGMAR1 (sigma receptor chaperone 1): biochemical pActivity 6.32
- TSPO (translocator protein): biochemical pActivity 6.01

Compound: TC-G 1004
